Organism: Schizosaccharomyces pombe
Source: GenAge model organisms

Genes (5):
- leu5 (coenzyme A transporter): manipulation: lifespan decrease
- mpc1 (protein mpc1): manipulation: lifespan decrease
- pep7 (FYVE tethering component Pep7): manipulation: lifespan decrease
- pfd1 (prefoldin subunit 1): manipulation: lifespan decrease
- sdh1 (succinate dehydrogenase Sdh1): manipulation: lifespan decrease

Gene list: Necessary for fitness genes
